Organism: Schizosaccharomyces pombe
Source: PomBase single-locus phenotype annotations

Genes whose perturbation gives this phenotype (1):
- plr1 (pyridoxal reductase Plr1): plr1delta (deletion, Enzyme assay data) PMID:15047724

Phenotype: normal pyridoxamine-phosphate oxidase activity
A molecular function phenotype in which the observed rate of pyridoxamine-phosphate oxidase activity is normal (i.e. indistinguishable from wild type).
Identifier: FYPO:0004148
Parent terms: is a normal catalytic activity
